Compound: PD004408
Species: Homo sapiens
Database: Probes & Drugs

Targets (4):
- DPP8 (dipeptidyl peptidase 8): biochemical pActivity 5.24
- DPP9 (dipeptidyl peptidase 9): biochemical pActivity 5.29
- DPP4 (dipeptidyl peptidase 4): biochemical pActivity 9.42
- DPP7 (dipeptidyl peptidase 7): biochemical pActivity 5.09
